iron ion binding
Candida parapsilosis CDC317, Gene Ontology annotations

Binding to an iron (Fe) ion.

Identifier: GO:0005506
Synonyms: iron binding
Parent terms: is a transition metal ion binding
Child terms with annotated genes: ferrous iron binding (1); ferric iron binding (2)
Aspect: molecular function
Evidence codes: IEA electronic annotation

Genes annotated directly: enables, IEA (30):
ALK6 CDG1 CPAR2_101360 CPAR2_203780 CPAR2_204210 CPAR2_204220 CPAR2_204460 CPAR2_206990 CPAR2_213180 CPAR2_213900 CPAR2_302340 CPAR2_402730 CPAR2_500140 CPAR2_502150 CPAR2_503950 CPAR2_600870 CPAR2_701960 CPAR2_800510 CPAR2_800520 DIT2 ERG11 ERG25 ERG251 ERG3 ERG5
GLT1 HDX1 OFD1 SCS7 SUR2

Further genes annotated to more specific terms (2):
- CPAR2_300350 (uncharacterized protein)
- YFH1 (ferroxidase)
